Therapeutic Target Database, successful target

Drugs by highest clinical status
Approved: GHRP-2 (inhibitor)
Investigative: 5-deoxy-5-phosphono-D-arabinonate (inhibitor); 4-phospho-D-erythronate (inhibitor); 6-Phosphogluconic Acid (inhibitor); (2R)-2-Methyl-4,5-dideoxy (inhibitor); Pyrophosphate 2- (inhibitor)

Function: Catalyzes the oxidative decarboxylation of 6-phosphogluconate to ribulose 5-phosphate and CO(2), with concomitant reduction of NADP to NADPH.
EC number: EC 1.1.1.44
Class: CH-OH donor oxidoreductase
Synonyms: PGDH; 6PGDH; 6-phosphogluconate dehydrogenase, decarboxylating; 6-phosphogluconate dehydrogenase
Gene: PGD
Target: Phosphogluconate dehydrogenase (PGD)
